# Lung_not_cancer_Bhattacharya09_65genes

Organism: Homo sapiens
Source: GeneSigDB
Tissue: Lung not cancer
Study organism: Human
Platform: affy_U133Plus2
Source paper: PMID 18849563, SuppTable21

SuppTable 2. Gene annotation and significance scores for the 65 probe sets differentially expressed between COPD cases and control subjects.

Genes (56):
ZNF30 SEMA6D PYROXD1 NSD3 UPK3B SLC12A2 CREBZF HIF3A CYYR1 MCUR1 HMGN3 CSPP1 MIR568 GOLGA8B EFCAB7 MASP2 KITLG KIT AL603926.1 PHACTR2 RBM26 RP9 AGO4 TNFRSF19 RUNX1T1
PNISR ZNF302 CIRBP PTCH1 NAA35 HHEX AMIGO2 YY1 HPGD RCBTB1 ZNF44 SRSF8 DAAM1 PPP1R3C ZNF248 LEPROT MIR570 PLEKHH2 KLF8 EGFEM1P ATP6V0A2 FAM162B QKI ZNF182 SLIT2
IREB2 ZNF207 LUC7L3 ARHGAP29 ORC2 FTX
